Barx1 (BarH-like homeobox 1)
Mus musculus, RegNetwork

Targets (4):
- Sfrp2 (secreted frizzled-related protein 2)
- Sfrp1 (secreted frizzled-related protein 1)
- Dlx1 (distal-less homeobox 1)
- Zfp641 (zinc finger protein 641)
